Organism: Homo sapiens
Source: Harmonizome dataset Reactome Pathways 2014
Set type: pathway

Genes (113):
ALYREF, BCAS2, CCAR1, CD2BP2, CDC40, CDC5L, CLP1, CPSF1, CPSF2, CPSF3, CPSF7, CSTF1, CSTF2, CSTF3, CTNNBL1, CWC15, DDX23, DHX38, DHX9, DNAJC8, EFTUD2, FUS, GTF2F1, GTF2F2, HNRNPA0,
HNRNPA1, HNRNPA2B1, HNRNPA3, HNRNPC, HNRNPD, HNRNPF, HNRNPH1, HNRNPH2, HNRNPK, HNRNPL, HNRNPM, HNRNPR, HNRNPU, HNRNPUL1, HSPA8, LSM2, MAGOH, NCBP1, NCBP2, NUDT21, PABPN1, PAPOLA, PCBP1, PCBP2, PCF11,
PHF5A, PLRG1, POLR2A, POLR2B, POLR2C, POLR2D, POLR2E, POLR2F, POLR2G, POLR2H, POLR2I, POLR2J, POLR2K, POLR2L, PRPF19, PRPF4, PRPF6, PRPF8, PTBP1, RBM5, RBM8A, RBMX, RNPS1, SF3A1, SF3A2,
SF3A3, SF3B1, SF3B2, SF3B3, SF3B4, SF3B5, SF3B6, SMC1A, SNRNP200, SNRNP40, SNRNP70, SNRPA, SNRPA1, SNRPB, SNRPB2, SNRPD1, SNRPD2, SNRPD3, SNRPE, SNRPF, SNRPG, SNU13, SRRM1, SRSF1, SRSF11,
SRSF2, SRSF3, SRSF4, SRSF5, SRSF6, SRSF7, SRSF9, SUGP1, TXNL4A, U2AF1, U2AF2, UPF3B, YBX1

Set: mRNA Splicing - Major Pathway
Link: http://www.reactome.org/PathwayBrowser/#/R-HSA-72163
